GO term: MutSalpha complex
Species: Arabidopsis thaliana
Database: Gene Ontology annotations
Description: A heterodimer involved in the recognition and repair of base-base and small insertion/deletion mismatches. In human the complex consists of two subunits, MSH2 and MSH6.
Identifier: GO:0032301
Synonyms: MSH2/MSH6 complex
Parent terms: is a mismatch repair complex; is a nuclear protein-containing complex
Aspect: cellular component
Evidence codes: IBA biological aspect of ancestor

Genes annotated directly (2):
- MSH7 (MUTS homolog 7): part of, IBA
- MSH2 (MUTS homolog 2): part of, IBA
